Organism: Mus musculus
Source: TFLink, small-scale evidence

Targets (13):
- Herpud1 (homocysteine-inducible, endoplasmic reticulum stress-inducible, ubiquitin-like domain member 1): chromatin immunoprecipitation assay, inferred by curator [GTRD, TRRUST]; PMID 29087512, 27924024, 15598891
- Vegfa (vascular endothelial growth factor A): inferred by curator [TRRUST]; PMID 29087512, 20824063
- Bhlha15 (basic helix-loop-helix family, member a15): chromatin immunoprecipitation assay, inferred by curator [GTRD, TRRUST]; PMID 20816838, 29087512, 27924024
- Irf4 (interferon regulatory factor 4): inferred by curator [TRRUST]; PMID 22692508, 29087512
- Setd7 (SET domain containing (lysine methyltransferase) 7): inferred by curator [TRRUST]; PMID 29087512, 24452638
- Foxo1 (forkhead box O1): inferred by curator [TRRUST]; PMID 22337954, 29087512, 21317886
- Ern1 (endoplasmic reticulum to nucleus signalling 1): inferred by curator [TRRUST]; PMID 19328063, 29087512
- Stard5 (StAR related lipid transfer domain containing 5): chromatin immunoprecipitation assay, inferred by curator [GTRD, TRRUST]; PMID 29087512, 27924024, 23053693
- Fasn (fatty acid synthase): chromatin immunoprecipitation assay, inferred by curator [GTRD, TRRUST]; PMID 21447637, 29087512, 27924024
- Prdm1 (PR domain containing 1, with ZNF domain): chromatin immunoprecipitation assay, inferred by curator [GTRD, TRRUST]; PMID 22692508, 29087512, 27924024
- Tmbim6 (transmembrane BAX inhibitor motif containing 6): chromatin immunoprecipitation assay, inferred by curator [GTRD, TRRUST]; PMID 19328063, 29087512, 27924024
- Pou2af1 (POU domain, class 2, associating factor 1): inferred by curator [TRRUST]; PMID 17709512, 29087512
- Pax5 (paired box 5): inferred by curator [TRRUST]; PMID 22692508, 29087512

Transcription factor: Xbp1 (X-box binding protein 1)
